Organism: Macaca mulatta
Source: Gene Ontology annotations
Aspect: biological process
Evidence codes: IEA electronic annotation; ISS sequence or structural similarity

Genes annotated directly (1):
- MSX1 (msh homeobox 1): involved in, ISS

Genes annotated directly: involved in, IEA (16):
- BCOR (BCL6 corepressor)
- CHD7 (chromodomain helicase DNA binding protein 7)
- EPHB2 (EPH receptor B2)
- EPHB3 (EPH receptor B3)
- FOXE1 (forkhead box E1)
- FOXF2 (forkhead box F2)
- GABRB3 (gamma-aminobutyric acid type A receptor subunit beta3)
- INHBA (inhibin subunit beta A)
- INTU (inturned planar cell polarity protein)
- LOXL3 (lysyl oxidase like 3)
- MSC (musculin)
- OSR1 (odd-skipped related transcription factor 1)
- PKDCC (protein kinase domain containing, cytoplasmic)
- TCF21 (transcription factor 21)
- TGFBR2 (transforming growth factor beta receptor 2)
- WDPCP (WD repeat containing planar cell polarity effector)

Further genes annotated to more specific terms (9):
- LRRC32 (leucine rich repeat containing 32)
- SMAD2 (SMAD family member 2)
- SOX11 (SRY-box transcription factor 11)
- TGFB2 (transforming growth factor beta 2)
- WNT11 (Wnt family member 11)
- WNT3A (Wnt family member 3A)
- WNT5A (Wnt family member 5A)
- WNT7A (Wnt family member 7A)
- WNT8A (Wnt family member 8A)

GO term: roof of mouth development
The biological process whose specific outcome is the progression of the roof of the mouth from an initial condition to its mature state. This process begins with the formation of the structure and ends with the mature structure. The roof of the mouth is the partition that separates the nasal and oral cavities.
Identifier: GO:0060021
Synonyms: palatum development
Parent terms: is a animal gross anatomical part developmental process
Child terms with annotated genes: secondary palate development (12)
